Organism: Aspergillus nidulans FGSC A4
Source: Gene Ontology annotations
Aspect: molecular function
Evidence codes: IBA biological aspect of ancestor; IEA electronic annotation

Genes annotated directly (4):
- ANIA_01037 (oleate delta-12 desaturase odeA): enables, IEA
- ANIA_04135 (stearoyl-CoA 9-desaturase sdeB): enables, IEA
- ANIA_04592 (fatty acid desaturase): enables, IBA
- ANIA_06731 (stearoyl-CoA 9-desaturase sdeA): enables, IEA

Further genes annotated to more specific terms (6):
ANIA_03638, ANIA_04405, ANIA_06506, erg5, stcL, sur2

GO term: oxidoreductase activity, acting on paired donors, with oxidation of a pair of donors resulting in the reduction of molecular oxygen to two molecules of water
Catalysis of an oxidation-reduction (redox) reaction in which hydrogen or electrons are transferred from each of two donors, and molecular oxygen is reduced to two molecules of water.
Identifier: GO:0016717
Parent terms: is a oxidoreductase activity, acting on paired donors, with incorporation or reduction of molecular oxygen
Child terms with annotated genes: acyl-CoA desaturase activity (2); sphingolipid delta-4 desaturase activity (2); sterol desaturase activity (3); versicolorin B desaturase activity (1)
